Relations of Homo sapiens CUX2 in curated interaction databases, through Pathway Commons

CUX2 interacts with CSNK2A1 (HPRD) [PMID 9446557]; CUX1 (BioGRID) [PMID 33961781]; HNRNPC (IntAct/BioGRID) [PMID 30021884]; KPNA3 (BioGRID) [PMID 33961781]; KPNA4 (BioGRID) [PMID 33961781]; NAV3 (BioGRID) [PMID 33961781]; SNX2 (BioGRID) [PMID 33961781]; SNX5 (BioGRID) [PMID 33961781]; WDR45B (BioGRID) [PMID 33961781].